# TPRX1 (tetrapeptide repeat homeobox 1)

Organism: Homo sapiens
Source: ChEA3 tissue library, muscle
Content: genes co-expressed with the factor in samples of this tissue

Co-expressed genes (300):
PRAMEF9, PRAMEF26, RP11-366M4.8, RFPL2, KHDC1L, NT5C1B-RDH14, SLC34A2, RFPL1, CTB-25J19.1, PRAMEF33, NEUROG2, TRIM43, PRAMEF36P, CCNA1, TRIM64FP, TRIM49C, RP11-60C6.8, TRIM51BP, PRAMEF15, CTD-2132H18.5, TRIM43B, TPRX2, TRIM64, RP11-554D14.4, PRAMEF13,
FAM90A27P, KHDC1P1, TRIM43CP, PRAMEF8, RP11-366M4.14, FAM90A28P, PNP, RP11-432M8.2, CTC-360J11.5, KRT19P1, RP11-321E2.13, RP11-432M8.17, TRIM51CP, PRAMEF25, FRG2B, NT5C1B, NLRP4, TRIM51, ZNF296, TRIM53CP, HNRNPCL2, AC073135.2, RFPL4B, RP11-257K9.8, KLF18,
RP11-60C6.5, AC073135.3, RP11-123G9.1, NXF1, ZSCAN5C, TRIM48, FAM90A25P, ZSCAN4, STARP1, RP11-265D19.6, ALYREF, MBD3L5, C1DP2, TRIM51EP, PRAMEF20, PRR23D2, RPL7P35, RP11-56P9.4, PRAMEF28P, HNRNPCL3, RFPL3S, ZSCAN5DP, PRR23D1, FOXR1, ZNF705EP,
TRIM51DP, PRAMEF6, RP11-432M8.11, PRAMEF14, TRIM49B, ZNF280A, RP11-432M8.13, CTC-360J11.6, RP11-60C6.6, CTC-512J14.5, FRG2, RP11-432M8.8, DNTT, ZNF217, PRSS58, RP11-440D17.5, PRAMEF12, PRAMEF5, RP11-506B6.7, ZNF705A, RP11-56P9.11, KDM4E, RBBP6, PRAMEF1, TRIM51HP,
DUXA, SIAH1, DEFB119, LEUTX, MBD3L2, SSU72L5, FRG2EP, RP11-313I2.10, CTD-2325A15.3, ALPG, HNRNPCL1, RP11-321E2.6, ODC1, SSU72L4, FAM90A2P, RP11-360K13.2, RP11-735A19.2, PRAMEF11, AC004870.5, TRIM51G, ATP5PBP3, RP11-432M8.9, MBD3L3, TRIM51FP, TRIM53BP,
ZNF705D, DPPA3, ZSCAN5B, PRAMEF17, RP11-707M1.9, KLF17, GTF2F1, C1DP3, RP11-321E2.5, PRAMEF10, FAM90A17, RBMXP4, TRIM53AP, TAF4B, TRIM64EP, AL008723.1, RFPL3, PRAMEF18, PRAMEF22, PRELID3BP4, FRG2C, SNAI1P1, SSU72L2, RP11-366M4.19, TFIP11,
RP11-107P7.1, PRAMEF34P, TRIM64B, RP11-72M10.5, DBR1, PRAMEF7, SPANXN3, B3GALNT2P1, DUSP21, PRELID3BP6, FAM90A10, ZNHIT6, INSM1, C1DP4, RP11-351I21.7, ZNF551, ZNF679, SRSF8, EOMES, PRAMEF30P, CLEC17A, ATP5PBP7, TRIM49D1, ZNF705G, RP11-63E5.1,
AL031601.4, RP11-738O11.9, CTC-287O8.1, RP11-1236K1.8, PTP4A1, RP11-321E2.11, KRT8P50, RP11-357K9.2, RP11-313I2.7, PRAMEF2, TRIM49D2, RP11-440D17.1, RP11-1217F2.22, NFYA, ZIM3, CTR9, CKBP1, PRAMEF27, USP17L8, RP11-72M10.8, BHLHE22, SPTY2D1, ZNF214, PHB1P11, BRDTP1,
RP11-435F17.3, CTB-14A14.2, RP11-1195F20.7, RP11-321E2.10, BECN2, PRAMEF4, RP11-10F11.3, FAHD2P1, RP11-432M8.3, OR2B6, H1-6, AC018892.8, RP11-219H23.2, HMGB3P23, ZNF735, RP11-88I21.1, OR2W6P, FAM90A23, PSPN, SLC10A4, RP11-432M8.19, EEF1A1P36, RP11-456P18.2, AC009237.4, RP11-471N19.1,
PRAMEF32P, FAM90A9, FBXO33, ARC, USP29, FAM90A13, RP11-292I17.1, AC084121.17, SIRT1, SETP21, MED26, CT476828.11, CT476828.22, KLHL15, PRAMEF35P, PIGHP1, MAP2K4P1, FOXO1B, TRIM49, RP11-365H23.1, TAS2R2, FRG2FP, RP11-163O19.16, RP11-707M1.7, SRRT,
SYNJ1, DDIAS, PRR20A, PRR20B, PRR20D, PRR20E, PRR20C, RFPL4A, SPANXN5, ZNF705B, RP1-102E24.6, UBTFL6, SSU72L6, UBTFL7, SPAG11A, OXSR1, TRIM64DP, FAM218A, RP11-432M8.12, RP11-314N2.2, SOX9, RP11-358N4.6, YTHDC1, TRIM36, RP1-131F15.2,
PRELID3BP7, SPMAP2, USP17L7, TRIM60, AVPI1, ALG1L9P, TRIM64C, RP11-72M10.2, CCR8, CDKN2AIP, SCB-64M4.1, PRAMEF31P, DUXB, RP11-680E19.2, LIPF, UTS2, FAM90A4P, TRPC5OS, FTLP16, FAM90A7, HTR1A, UBE2FP1, NUP58P1, DPPA3P2, EIF4A3
